Gene list: CHP-134
Species: Homo sapiens
Database: Harmonizome dataset COSMIC Cell Line Gene CNV Profiles
Description: A immortal human adrenal gland-derived cell line cell that has the characteristics: N-myc gene amplification (Cell Line Ontology, CLO_0051417)
Set type: cell line
Association: gene-cell line associations by copy number variation of gene across cell lines
Measurement: copy number variation by microarray

High copy number (9):
- LOC729930
- GBP2 (guanylate binding protein 2)
- GBP7 (guanylate binding protein 7)
- GBP5 (guanylate binding protein 5)
- GBP4 (guanylate binding protein 4)
- NBAS (NBAS subunit of NRZ tethering complex)
- DDX1 (DEAD-box helicase 1)
- MYCN (MYCN proto-oncogene, bHLH transcription factor)
- MYCNOS (MYCN opposite strand)

Low copy number (1):
FFAR3
